# Lymph_Node-cd4-positive, alpha-beta memory t cell

Organism: Homo sapiens
Source: Harmonizome dataset Tabula Sapiens Gene-Cell Associations
Set type: cell type
Association: gene-cell type associations by differential expression of gene across cell types
Measurement: gene expression by RNA-seq

cd4-positive, alpha-beta memory t cell from lymph node associated with CL_0000624 (Tabula Sapiens)

Genes (100):
- LAIR2 (leukocyte associated immunoglobulin like receptor 2)
- OPRM1 (opioid receptor mu 1)
- UTS2 (urotensin 2)
- TIGIT (T cell immunoreceptor with Ig and ITIM domains)
- PIK3IP1 (phosphoinositide-3-kinase interacting protein 1)
- ANXA2R (annexin A2 receptor)
- GBP5 (guanylate binding protein 5)
- MORN3 (MORN repeat containing 3)
- S1PR4 (sphingosine-1-phosphate receptor 4)
- RTKN2 (rhotekin 2)
- CA5B (carbonic anhydrase 5B)
- BCL11B (BCL11 transcription factor B)
- ZNF101 (zinc finger protein 101)
- TAGAP (T cell activation RhoGTPase activating protein)
- SLC25A45 (solute carrier family 25 member 45)
- AP3M2 (adaptor related protein complex 3 subunit mu 2)
- LYAR (Ly1 antibody reactive)
- STK4 (serine/threonine kinase 4)
- CLEC2D (C-type lectin domain family 2 member D)
- CPA5 (carboxypeptidase A5)
- LDLRAP1 (low density lipoprotein receptor adaptor protein 1)
- CTLA4 (cytotoxic T-lymphocyte associated protein 4)
- ANKRD55 (ankyrin repeat domain 55)
- FBXO43 (F-box protein 43)
- IL2RG (interleukin 2 receptor subunit gamma)
- FXYD7 (FXYD domain containing ion transport regulator 7)
- TCF7 (transcription factor 7)
- RAB33A (RAB33A, member RAS oncogene family)
- PTPN7 (protein tyrosine phosphatase non-receptor type 7)
- RASGRP1 (RAS guanyl releasing protein 1)
- CENPK (centromere protein K)
- HLA-F (major histocompatibility complex, class I, F)
- KIF18B (kinesin family member 18B)
- GIMAP7 (GTPase, IMAP family member 7)
- TNFRSF25 (TNF receptor superfamily member 25)
- PPP2R5C (protein phosphatase 2 regulatory subunit B'gamma)
- CD3D (CD3 delta subunit of T-cell receptor complex)
- SPNS3 (SPNS lysolipid transporter 3, sphingosine-1-phosphate (putative))
- BATF (basic leucine zipper ATF-like transcription factor)
- PCED1B (PC-esterase domain containing 1B)
- GCNT4 (glucosaminyl (N-acetyl) transferase 4)
- LEPROTL1 (leptin receptor overlapping transcript like 1)
- SKAP1 (src kinase associated phosphoprotein 1)
- SEMA4D (semaphorin 4D)
- BTN3A1 (butyrophilin subfamily 3 member A1)
- SFI1 (SFI1 centrin binding protein)
- CD226 (CD226 molecule)
- KLF2 (KLF transcription factor 2)
- GZMB (granzyme B)
- CD69 (CD69 molecule)
- SH2D1A (SH2 domain containing 1A)
- PDCD1 (programmed cell death 1)
- LCK (LCK proto-oncogene, Src family tyrosine kinase)
- RCAN3 (regulator of calcineurin 3)
- IPCEF1 (interaction protein for cytohesin exchange factors 1)
- TXK (TXK tyrosine kinase)
- HERC5 (HECT and RLD domain containing E3 ubiquitin protein ligase 5)
- CD2 (CD2 molecule)
- TESPA1 (thymocyte expressed, positive selection associated 1)
- CD40LG (CD40 ligand)
- CXCR3 (C-X-C motif chemokine receptor 3)
- TRAF3IP3 (TRAF3 interacting protein 3)
- SDR42E2 (short chain dehydrogenase/reductase family 42E, member 2)
- LHX3 (LIM homeobox 3)
- ZFP36L2 (ZFP36 like 2 zinc finger CCCH-type)
- THEM4 (thioesterase superfamily member 4)
- ZC3H12D (zinc finger CCCH-type containing 12D)
- CDKN1B (cyclin dependent kinase inhibitor 1B)
- ZNF831 (zinc finger protein 831)
- TBC1D10C (TBC1 domain family member 10C)
- CCDC66 (coiled-coil domain containing 66)
- LIMD2 (LIM domain containing 2)
- ADPRM (ADP-ribose/CDP-alcohol diphosphatase, manganese dependent)
- FLT3LG (fms related receptor tyrosine kinase 3 ligand)
- CCND3 (cyclin D3)
- BTN3A2 (butyrophilin subfamily 3 member A2)
- RBL1 (RB transcriptional corepressor like 1)
- OR4D1 (olfactory receptor family 4 subfamily D member 1)
- TSC22D3 (TSC22 domain family member 3)
- TRADD (TNFRSF1A associated via death domain)
- SLAMF6 (SLAM family member 6)
- EPB41 (erythrocyte membrane protein band 4.1)
- CYTIP (cytohesin 1 interacting protein)
- ICOS (inducible T cell costimulator)
- PRKCQ (protein kinase C theta)
- PYHIN1 (pyrin and HIN domain family member 1)
- MTERF4 (mitochondrial transcription termination factor 4)
- FBXL16 (F-box and leucine rich repeat protein 16)
- CARD8 (caspase recruitment domain family member 8)
- TACC3 (transforming acidic coiled-coil containing protein 3)
- DGKA (diacylglycerol kinase alpha)
- TMC8 (transmembrane channel like 8)
- IKZF1 (IKAROS family zinc finger 1)
- CD247 (CD247 molecule)
- DCK (deoxycytidine kinase)
- WDR53 (WD repeat domain 53)
- GPR82 (G protein-coupled receptor 82)
- ARL4C (ARF like GTPase 4C)
- SCML4 (Scm polycomb group protein like 4)
- EVL (Enah/Vasp-like)
